Organism: Mus musculus
Source: TFLink, small- and large-scale evidence (part 4 of 4)

Targets, continued:
Zfp316, Glb1l, Zfp809, Fip1l1, Metap1d, Nus1, Hspa1b, Hist1h2ap, Mphosph9, Tnfaip8l1, Ift27, Tnfsf13, Leng1, Rad51ap1, Hrh1, Herc1, Ppp2r5e, Trav16n, Hook1, D630045J12Rik, Tmem221, Psmd3, Ifi204, Il21r, Fastkd3,
Slc25a29, Hars1, Lat2, Sipa1l1, Slc12a6, Pacs2, Endov, Kiaa0895, Tpd52, Drg1, Dhx33, Ssh3, Prkag1, Ube2v2, Gm8113, Ube2z, Polr2d, Kcnn4, Alpk3, Cul9, Stk31, Mthfs, Tbx19, Calcrl, Tbccd1,
Spock2, Arfgef1, Sass6, Zbtb38, Zhx2, Ptgr2, Eif1ax, Tmem245, Cacna1a, Trio, Sacs, Tnc, Flii, Gigyf2, Zfp112, Rab3gap2, Amotl1, Ccr9, Trim7, Hsd11b1, Cgn, Trbv21, Pnma8b, Swsap1, Map3k12,
Fos, Dagla, Rbm27, Ptpn3, Nelfb, Dll3, Slc9a1, Nup43, Zfp341, Spata32, Lrfn4, Atp11a, Akirin1, Dnajc7, Crabp2, Nemp1, Nanp, Klhl34, Tfg, Pglyrp1, Zfp39, Wars1, Rrbp1, Psme3ip1, Gon7,
Chpf, Flt3l, Prrg4, Zfp746, Cercam, Pls1, Ano10, Ccdc85a, Zfp874a, Top6bl, Rhod, Bcl10, Zfp770, Dusp1, Rbbp8, Arhgap30, Pola1, Ppfia1, Rsl1d1, Il6st, Zfp804a, Trmt2a, H2bc4, Gnai2, Zfp169,
Fbxo27, Thrb, Cbfa2t2, Zbtb49, Cd274, Pot1a, Kif18b, B3gnt7, Cd3e, Rnf14, Prickle3, Cdc23, Slc26a11, Abraxas1, Dusp3, Ndufv1, Trbv15, Icam2, Grm8, Meis2, Dab1, Prrx2, Thsd1, Igtp, Slk,
Ctsa, Scaf4, Gm5464, Ntrk1, Gnl3, Zfp292, Map4k1, H2ac12, Six4, Dstyk, Sel1l, Anp32e, Hnrnpm, Reps2, Adipor2, Lyzl4, Crb1, Fibp, Lpar2, Specc1, Ngrn, Acp1, Pex7, Get4, Pdgfra,
Primpol, Phf20l1, Kifc3, Slc35d3, Ago3, Fst, Mark3, Adat3, Rmc1, Cd276, Dpm1, Zfp653, Lgals3bp, Zfyve28, Gm11214, Ptger4, Ubfd1, Agbl2, Fbxo36, Sirt4, Zfp110, Ddx10, Frs2, Synm, Lipt1,
Vwa1, Scfd1, Actr1b, Ccdc88a, Sarnp, Mre11a, Syngr4, Ptpn21, Socs4, 4930447C04Rik, Tet2, Irx2, Trav10d, Mfhas1, B9d2, Gpat3, Cep70, Defb30, Pcmtd1, Praf2, Gpr3, Prpf6, Cd79b, Atp11c, Exo1,
Tenm4, Asxl3, Gpr142, Zfp94, Fgfr1, Cemip, Cmtm6, Fam241b, Faim, Rnf146, Gm28053, Hmmr, Lrch3, Rfc3, Glod4, Jmjd1c, Nt5m, Orai3, Gm21981, Zfp715, Mrpl44, Rnaseh2b, Trappc13, Rnf144a, Aph1c,
Pa2g4, Lrpprc, Cdc40, Gmcl1, Gm3625, Mrps10, Rb1, Lmbrd2, Rsph6a, Phf21a, Hsp90aa1, Agrp, Rhbdf2, Mri1, Dnajc9, Haus4, Zmym4, Ptpdc1, Map9, Actr3, Psma7, C2cd5, Isoc2b, Zfp638, Gorab,
Olfm1, Zfp825, Plcl2, Crispld2, Opa1, Bcar1, Ier5, Tspan15, Basp1, Tbc1d9, Cep164, Gm26920, Magohb, Nqo1, B3galt4, Arsb, Zfp386, Mcm3ap, Mon1a, Pdlim3, Ddx11, Mcl1, Rras, Ccnt1, Plek,
Dhx29, Tpt1, Cbs, Zfp799, Foxc2, Arsg, Xpa, Zfp1003, Prr5, Cntn2, Unkl, Ms4a19, Fam120a, Tm2d3, Chst12, Srsf9, Maml3, Hyal3, Myh9, Runx2, Zfp395, Dclre1a, Ercc6l2, Rdx, Ca2,
Ppp1r36dn, Ssbp4, Caskin1, Lrrc42, Zfp397, Mysm1, Rsrp1, Wasf1, Golph3l, Prrc1, Tbxa2r, Dnajc3, Srr, Rhoa, Ddost, Prtg, Tsen54, Rasgrp2, Cenpl, Gtpbp4, Pin1, Rnf185, Nckipsd, Insm1, Pcdhb7,
Mpnd, Cnrip1, Cmip, Raph1, Pigc, Vav1, Adam9, Ighv1-69, Anks3, Bcl9, Cdkn2aip, Cdc27, BC106179, Abi1, Mmab, Pex11a, Sec61a1, Gabbr1, Cox5b, Acsf3, Rtca, Acadsb, Sgk1, Srprb, Sct,
Fam50b, Zbtb44, Neil1, Cpsf3, Lrp6, Fundc2, Trip4, Flt3, Nt5dc3, Ccser2, Emp3, Sdc4, Ankrd33, Cln8, Prmt3, Snf8, Rab5a, Efhb, Arglu1, Wipf1, Gabarapl2, Ankrd13a, Zfp560, Taco1, Fam117a,
Cibar2, Scap, Bax, Jmjd4, Pagr1b, Uap1l1, Mrpl52, Fam161a, Lbhd1, Trim6, Slco5a1, Hnrnpc, Otub2, Cic, Gm11627, Smchd1, Gpx1, Slf2, Comtd1, Rita1, Swap70, Zfp597, Wdhd1, Zfp318, Lratd2,
Tmtc4, Scmh1, M6pr, Pygo2, Cenps, Cotl1, Uap1, Atp9a, Tmem51, Ring1, Tspyl1, Rab44, Impact, Myo1b, Znrf3, Ache, Zfand5, Afap1l2, Cox7b, Zfp219, Cyp4f16, Scarb1, Mipep, Ankrd27, Ppp1cb,
Prkx, Btg1, Ptpa, Rcc2, Ccr4, Trappc12, Nudt16l1, Nwd2, Mrps18b, Erfe, Tfcp2, Mfap1b, Mttp, Cog2, Ushbp1, Izumo4, Pfkfb4, Slc8b1, Ptpre, Dhx16, Ddrgk1, Zdhhc3, Tnfsf9, Pigo, Mzt2,
Slc38a12, Gata2, Gata5, Notch1, Micall1, Arl5b, Ppdpf, Wdr45b, Cep152, Cenpx, Olfm3, Gpn1, Pld4, Cd52, Tdh, Cdk15, Krt86, Fbxl20, Zfp119b, Slc38a9, Vezf1, Rpf1, Dpf1, Rnf220, Nfs1,
Mars2, Eml6, Cep44, Sema6b, Cpeb1, Rtel1, Tapbp, Zfp142, Slc67a2, 4933428G20Rik, Dok2, Cc2d2a, Scand1, Zfp518a, Lmln, Lyn, Atf2, Tnip2, Dnajc22, Btbd10, Elapor1, Alas1, Picalm, Ptms, Ubxn2a,
Slfn3, Daglb, Cass4, F8a, Dbr1, Tmem128, Cul2, Tet1, Nop9, Zfp972, Cdk17, Zfp532, Cldn1, Pitpna, Ccdc74a, G3bp2, Mad2l1bp, Rpl39, Tex15, Mbd2, Mmut, Cfap45, Zpbp2, Ap1b1, Josd2,
Aimp1, P3h1, Tm7sf3, Pbld2, Stard6, Cdk9, Dynll2, Rab35, Gys1, Oaz2, Atp2a3, Kremen1, Jup, Afg3l2, Mmachc, Elac1, Haus5, Gon4l, 1810049J17Rik, Uros, H3c2, Aptx, Rnf144b, Stard10, Mex3c,
Bdh2, Fbxo42, Mpst, Smim1, Pcgf6, Adam22, Pou3f4, Ifna2, Rrp36, Morn4, Arhgef7, Cst3, Rab6a, Oas1a, Rasl11a, Sh3bp2, Gatc, Tmem165, Efemp2, Acsbg2, Gpatch1, Trip11, Padi4, Ctbp2, Myl4,
Commd5, Rab2b, Cd68, Lsm4, Trrap, Kdsr, Cfap263, Slx1b, Dpy19l3, Ift22, Mrpl19, Hmgcl, Cd2ap, Romo1, Mrps21, Dach2, Uqcc1, Mmgt2, Mrpl34, Dll4, Commd9, Arhgef40, Hspa12b, Mgp, Thoc2l,
Cdv3, Pigm, Cep83, Wdr91, Cog7, Pycard, Pea15a, Gstp3, Prickle4, Exoc3, Cd84, Paqr7, Cdx1, Fam199x, Kantr, Ptprs, Nrxn2, Fbh1, Myo15b, Bcas2, Sphk2, Vti1b, Dpp4, Inpp5f, Cox6a1,
P2rx1, Rrp15, Hormad1, Egln1, Chst11, Pum1, Ccdc184, Soat1, Ccdc28a, Ndufaf5, Trav5-4, Nufip2, Abcg3, Otos, Ppp2r1b, Slc30a7, Pik3ip1, Cnot6, Arrdc2, Igkv19-93, Rbl1, Tgs1, Rabepk, Spag4, Med14,
Timm29, Snrnp27, Kifap3, Man1a2, Cripto, Mt1, Lgals9, Trbv12-1, Smg5, Fam133b, Neil2, Etv6, Eef1akmt2, Cdadc1, Sorbs3, Pccb, Tpm4, Pbld1, Klhl25, Orc6, Ccnb2, Tob1, Traj42, Senp1, Nek3,
Slc1a4, Mbd3, Polr1f, Dnali1, Pdcd2, Tec, Nsg2, Trim8, Slc7a6os, Hyal1, Slc7a11, Mrpl1, Lzts3, Lrrc59, Mapda, Grb7, Gemin6, Spata7, Nog, Slc6a16, Kif3c, Hps6, Rad51, Dph6, Usp20,
Fance, Emsy, Wdfy2, Nav3, Pcca, Stat6, Spmap2l, Cd226, Timm50, Tlcd1, Icos, Mtnap1, Pcdhgc3, Nup37, Trav14-3, Zfp622, Tcn2, Spaca6, Nuak1, Zfp760, Nkiras1, Xirp1, Zfp239, Brd9, Synj2bp,
Gabbr2, Fzd1, Mtbp, Me1, Prr23a3, Babam1, Wdr48, Rbmx2, Map1a, Tspan14, Cdk14, Camsap2, Gipr, Xylt2, Rassf10, Cops2, Znrf2, Gfra2, Siglech, Lin52, Mrpl9, Jrkl, Slc10a3, Or2v2, Nr2c2ap,
Palld, Ncam1, Cbfa2t3, Nrros, Eif3h, Fbl, 6430548M08Rik, Hps1, Kank1, Sprtn, Ncam2, Nde1, Arl4a, Rbbp7, Tbc1d10c, Chmp1a, Armh1, Pih1d1, Wdfy3, Nelfa, Dut, Tmem121b, Runx3, St7, Igfbp4,
Tuba1a, Cfap126, Reep4, Tarbp2, Crip1, Tagap1, H2ac11, Enho, Naxd, Spag6, Ccdc137, Gga2, Cracd, Gm10762, Cyp46a1, Drc12, Ubxn4, Glis2, Mat2b, Ctr9, Ankrd22, Filip1l, Pmaip1, H1f0, Scamp4,
Vav2, Thrap3, Stx7, Fam161b, Trak2, Nckap1, Sema5b, Ttc3, Pik3r6, Hpgds, Rad18, Pir, Cabin1, Cfap119, Atp2c1, Emc10, Chd2, Adam15, Ei24, Hdac7, Fbxo2, Pacsin3, Nvl, Zfp61, Bcap29,
H3c1, Orc3, Pik3cg, Fbxo47, Dntt, Prdm6, Gadd45g, Aup1, Helq, Ankmy2, Pag1, Spef1, Gm20518, 1700001O22Rik, Fndc3b, Cyp51, Rheb, Lss, Polr2i, Ripor1, Gins2, Slc19a1, Epb41l2, Hif1a, Ocrl,
Erlin1, Polr1c, Fkbp8, Slc30a3, Greb1l, Dnajc28, Wasl, Immt, Hnrnpf, Kcnj4, Cnn3, Pin4, Cmya5, Klra5, Akap8, Ski, Sox6, Cpsf6, Hmgcr, Kcns2, Rnf26, Tmem258, Gabpb1, Rbm34, Eogt,
Padi6, Colgalt2, Pick1, Styxl2, Septin8, Tubgcp4, Lipe, Cul3, Zpr1, Ttn, Onecut3, Dap3, Usp22, Pafah2, Slc16a14, Ppil3, Cacnb2, Chmp5, Rnd1, Zfp959, Elp4, Mrpl4, Trav7-1, 4833439L19Rik, Mboat7,
Abcb6, Zfp655, Smurf2, Coasy, Mybpc2, Ctcf, Zfp36, Togaram2, Htatip2, Tyw2, Ddx46, R3hdm1, Cilk1, Cda, Pabpc4, Hsf4, Mrnip, Itprid2, Nr4a3, Msh3, Kcnj2, Sco2, Susd3, Vash1, Ikzf4,
Supt6, Cd99l2, Garin1a, Vwa5b2, Plaa, Plcg1, Mtmr14, Rpl35, Ddit3, Nek6, Strip1, Btnl9, Rpl12, Mindy2, Nrm, Tmem183a, Trappc2b, Ccdc158, Ap5s1, Abhd17a, Myb, Gls2, Rpl23a, Klra2, Rab9,
1810010H24Rik, Selenom, Prpf31, Crybg2, Rnase10, Socs7, Hpgd, Ddx47, Rad54b, Trib2, H1f2, Cpne5, Brca1, Boll, Rnf4, Castor2, Qdpr, Gpatch11, Retreg1, Kcnq5, Runx1t1, Snapc3, Emilin1, Pdgfrl, Nppa,
Cfap44, Eif2b3, Cinp, Upk1b, Yeats4, Sergef, Snx18, Slc52a2, Terf2ip, Gcnt4, Smim12, Kmt2a, Cgrrf1, Ddx3y, Ero1b, Rsbn1, Get1, Akr1b1, Mfap3l, Prkcg, Acad10, Col26a1, Uxs1, Ccl7, Cyc1,
Abi3bp, Gtf2h1, Ramac, Spef1l, Cmtm4, Dusp15, Mcu, Cdk10, Larp6, Aldh2, Mipol1, Bub3, Tmem192, 4933427D14Rik, Tyw5, Zswim9, Arel1, Tmem138, Nudt12, Cenpo, Rbm10, Exog, Zfp943, Erg28, Derl1,
Tubgcp3, Xkr5, Igf1, Ssna1, Ing4, Shank2, Ddx28, Tagap, Eef1d, Mblac1, Podxl2, Axl, Lta4h, Gls, Ngfr, Acta2, Mon2, Pld2, Fcer1g, Hoxa1, Mok, Blvra, Casp7, Mapk1ip1, Otud7a,
Cog4, Pi4k2a, Atp1b2, Kctd14, D16Ertd472e, Ifi203, Zfp593, Ago4, Mpp1, Snx33, Scaf8, Iigp1, Srsf4, Pdxk, Golga1, Mtmr6, Lat, Usp18, Dixdc1, Shpk, Ttpa, Pwp2, Ngef, Ubxn6, Gng8,
Cpne7, Psmb4, Gltd3, Zfp764l1, Dnajc16, Armcx1, Map2k5, Ap1s1, Cxxc4, Lrp2bp, Hipk2, Cdc50b, Senp3, Mapt, Sclt1, 2310057M21Rik, Herpud2, Ptpn12, Siah2, Hmg20a, Lmnb1, Rgs1, Etfb, G430095P16Rik, Rab23,
Denr, H2ac10, Rev1, Acsl5, Rpa3, 1700064H15Rik, Rtp4, Stat5b, 2610318N02Rik, Ccdc77, Ficd, Vps37a, Mycl, Kdm4a, Fig4, Zc3h8, Tmtc2, Tep1, Clic5, Kazn, Irf3, Notch4, Srsf5, Zfp868, 2610008E11Rik,
Gemin8, Rint1, B4galnt3, Six6, Jmjd8, Trmt1l, Patj, Arl16, Rnf150, Psmg1, Ctnna3, Pank1, Zfp524, Gnat2, Drc3, Ehbp1l1, Eif2b1, Aunip, Csnk2a2, Ndufb3, Cenpk, Cdr2l, Trim26, Fancl, Ppm1l,
Nsdhl, Jam2, Arf6, Actr5, Calhm2, Trbv1, Srm, Rrs1, Tamm41, P2ry10b, Mx2, Sf3b6, Golim4, Ctdsp1, Csmd3, Cars1, Asmt, Dffb, Dgcr2, Pex6, Sort1, Cntd1, Crtac1, Pdia3, Bdp1,
Fau, Tzmp1, Ipo4, Cdc5l, Mrps28, Klhl24, Limch1, Micall2, Pcdhga11, Col18a1, Noc3l, Bmp1, Wbp1, Mpi, Mid1ip1, Chac2, Ndrg3, Tle3, Cd164, Tmem116, Atg3, Itpka, Vps33b, Prr23a2, Gtf2e2,
Gm266, Rpp38, Tmem223, Mlst8, Vps26c, Eif4a2, Pcp4, Snap47, Lrrc8b, Naa20, Aktip, Fzd10, Rab13, Rubcnl, Dnajb13, Clta, Tbl2, Pebp1, Ubxn2b, Agpat3, Map3k20, St8sia1, Ercc3, Taf4b, Parg,
Psmb9, Gm20517, Fem1a, Serpinf1, Tsku, Zxdc, Acrbp, Bcl2, Pus7l, Gpbp1, Aplp2, Abcc4, Fkbp7, Lcp2, Nup188, Tmprss12, Rpusd3, Pik3cd, St13, Apol6, Kif7, Mcrs1, Snx2, Zfp608, Bahd1,
Bcl11b, Wdr81, Grpel2, Stim2, Siva1, Psmd5, Oard1, Mdfic, Sp2, Tmem18, Golga3, Slc35a5, Cyp1b1, Bnip2, Gnpda1, Pgam1, Muc1, Ighd1-1, Dzank1, Sec22c, Srsf2, Ddah2, Mycbp2, Rimkla, Ik,
1700109H08Rik, Gnat1, Rc3h1, Nop53, Zfp712, Bmp8a, Trav14n-3, Commd6, Pex16, Zfp428, Mphosph6, Gm42957, Mical1, Casd1, Upf3b, Ybx3, Lbh, Nktr, Akr1b10, Rnf115, Ift52, Sspo, Mib1, Dck, Insig2,
Med17, Nfrkb, A930033H14Rik, Celsr1, Gm28051, Lysmd1, Carm1, Gfm1, Dnajc10, Clcn7, Gal3st3, Orai2, Pars2, Tex48, S100a10, Ipo13, Nbr1, Suv39h2, Tmem43, Zmpste24, Mrpl24, Gsk3b, Tent5d, Lmbr1, Mcat,
Tmem242, Zfp623, Sgta, Trafd1, Enpp4, Arhgef10, Srsf11, Lsm14b, Knl1, Misfa, Dhrs1, Prdx4, Med18, Ccdc150, Gorasp1, Lgalsl, Camk2g, Aebp2, Bspry, Kctd15, Plag1, Slc35e4, Adcy9, Samm50, Slco3a1,
Prkd3, Atp23, Ttc7b, Pidd1, Plch2, Cldn4, Riok2, Phactr2, Mtf2, Galntl5, Oip5, Cryzl2, Cep55, Kptn, Insl6, Plekhh1, Pcdhb14, Eci2, Wdr74, Celf6, Stx5a, Arhgef6, Popdc3, Layn, Tnrc6a,
Trappc6b, Zfp764, Adamts3, Ptgr3, Cep41, Yaf2, Mphosph10, E130208F15Rik, Samd15, Itpr1, Dact3, Pomk, Smyd4, Mettl3, Slc35b1, Rab11a, Hivep1, Ccr1, Chrnd, Sec23b, Npat, Gmnn, Gm13275, Capn2, Asphd2,
Atp6v0e2, Rai1, Ccdc17, Ttc16, Slc20a1, Limd2, Diablo, Harbi1, Ciao2a, Dgcr8, Rabgap1, Hnrnpa3, Rprm, Atp5mc2, Tspan12, Zfp599, Mtss1, Usp6nl, Ganab, Coro1c, Trappc3l, Irs2, Fasl, Daxx, Hscb,
Glul, Tfb2m, Lzts1, Itpkc, Sinhcaf, Rps21, Cobll1, Entpd6, Nae1, Calhm3, Prmt8, Zfp710, Cers6, Fen1, Kctd7, Pop5, Ap2a2, Clptm1l, Nipsnap1, Rbp7, Cdk5rap3, Rab40c, Acly, Triobp, Osbpl7,
Rasl2-9, Nadk2, Ift74, Med12, Cd2bp2, Ccar2, Rraga, Ccdc61, Ciroz, Dnmt3l, Lsm10, E2f4, Tmem204, Pde3b, Smad5, Mink1, Taf1c, Kank3, Rab11fip1, Arhgap28, Cnot4, Amdhd2, Uevld, U2af2, Rpl37,
Wnt10b, Fam168a, Nceh1, Rad1, Gm5617, Ier3ip1, Vat1, Prr11, Galns, Kcmf1, Nrbp1, Oxnad1, Ccdc12, Pdgfa, Scamp5, Macroh2a2, Pik3r5, Timeless, Trmt10b, Cfap299, Cul7, Ccnq, Kdm4b, Mettl2, Slc41a1,
Tbata, Ttbk2, Gm10382, Pop7, Cish, Cactin, Mrps25, Cdkn1a, Rsrc1, Ctbp1, Med26, Fam89a, Fhad1, Tshr, Pfdn6, Spc24, Zfp703, Aff4, Taf9b, Zfp729a, Nup85, Dnai4, Eef1akmt4, Ttc32, Snrpb2,
Ndufa2, Bcr, Rimklb, Zbtb33, Aars1, Mxra8, Vps41, Ankrd50, Taf1a, Gm21969, Zfp276, Mtss2, Tnfrsf23, Grn, Loxl1, Camk1g, Atp5pb, Mvd, Rdh13, Hpca, Nadsyn1, Ewsr1, Slc5a3, Zcchc7, Pthlh,
Pigx, Gm10392, Dnajc21, Rbm14, Trim30b, Ptdss1, Ubac2, Aco1, Fbxl3, Nyap1, Stambpl1, Lrrc73, Qser1, Morf4l1, Pcdhga6, Ube2e3, Tpp1, Slc7a6, Sema3g, Mrpl53, Rcor1, Atp5if1, Fdx2, Plrg1, Prpf38a,
Fam53b, Sap25, Utp20, Lrrc8a, Pym1, Sars2, Canx, Hectd3, P2rx7, Setmar, Zkscan14, Nif3l1, Klhl10, Irf2bpl, Ncoa1, Ddr1, Marchf7, Fam216a, Kdm5c, Gpr18, Trim24, Pld3, Tfip11, Atp8b5, Zbtb9,
Tmub2, Capza2, Ahi1, Ano1, 4930404H24Rik, Il25, Lrrc78, Itgam, Clba1, Macir, Puf60, Mgat2, Col23a1, Stk33, Dusp19, Col5a1, Nedd8, Dennd2b, Dgkh, Brd2, Psma3, Zfp119a, Dnase2a, Tnfrsf26, Plekhf2,
Fbxo43, Zfp180, Hemk2, Srgap3, Ankef1, Cav1, Mgme1, Naa30, Hcfc1r1, Tsga10, Sir2l1, Arpc5, Patz1, Slc2a1, Fam78a, Mcf2, Ppp2r3c, Cped1, Cdc73, Celsr3, Ncald, Nek5, Tufm, Tom1l1, Ktn1,
Slc60a1, Abcf1, Onecut2, Cd44, Tars1, Adamts1, Pmel, Tubg1, Afmid, Six5, Tfap4, Fam98c, Cep290, Fbxo11, Zfp932, Pts, Mlkl, Slbp, Zfp58, Vars1, Vstm2l, Pam16, Nle1, Greb1, Aoah,
Ccdc83, Npm1, Anxa1, Tex12, Scyl3, Cyb5d2, Lamc1, Msh2, Ccdc93, Tmem163, Duoxa2, Rmnd5b, Agap3, Mtif2, Atf7ip, H2bc27, Clip1, Iqcb1, Ly96, Phip, Lemd2, Bcl2a1d, Tnfaip3, Map2k2, Tbc1d5,
Cryzl1, Tceal8, Smarcad1, Gtf3c2, Naaa, Spmip2, Gfra4, Gli1, H2bc18, Btbd1, Tbc1d17, Gtf3c3, Nf1, Tgfa, Ano8, Opn1sw, Arl6ip5, Gm9945, Mrpl39, Mfap1a, Pkn2, Prlhr, Cxcl3, Stard3, 2900026A02Rik,
Pdzd9, Hagh, Ptcra, Mrps16, Sowahc, Zfp936, Pacs1, Rln1, Cebpe, Sumo2, Hpcal4, Cox10, Setd3, Tmem205, Adamts10, Klhl8, Zfp398, Pde1b, Wdr35, Gm13889, Mtarc2, Atf6b, Rhob, E2f1, Loxl3,
Megf10, Sema6d, Raver1, Bcl7b, Gaa, Speg, Tmco6, Npdc1, Myd88, Xndc1, Hmces, Fbxw17, Abcc1, Acap3, Aven, Fam20a, Nfyc, Crot, Orai1, Wasf2, P4hb, Rbmx, Gclm, Polr2k, Stk4,
Yy1, Lrrc4c, Tram2, Tmem98, Trbj2-1, Ifitm7, Marchf4, Hacl1, Akirin2, Msantd2, Clhc1, Tmx4, Gsdmd, Trp53rka, Grwd1, Syne3, Prss36, Kiaa1522, Ankrd2, Dnajc5, Herc6, Ighmbp2, Lrrcc1, Syncrip, Zfp628,
Eif3b, Dusp5, Nlrc3, Mier2, Polrmt, Ier5l, Mrpl38, St8sia6, Pigs, Cysrt1, Pgf, Dguok, Txlng, Zyg11b, Kif2c, Slamf1, Inpp4a, Wdfy4, Prdx2, Gjb2, Tsfm, Bag5, Ralbp1, Ap4b1, Fbxl14,
Tuba1c, Lcn9, Asf1a, Rassf1, Dimt1, Gm10720, Ankrd17, Ednrb, Osr2, Spc25, Rfk, Dhps, Alg2, Ppp1r16b, Fkbp10, Trdv2-2, Pkmyt1, Aasdhppt, Nsun3, Smarce1, Fam124b, St6galnac6, Dlg1, Eva1b, Supv3l1,
Casq2, Vangl2, Nfkb2, Ago2, Nkd1, Ckap4, Gsap, Acvr2b, Arhgap39, Zfp867, Pmp22, Myadm, Nptxr, Tmem179, Fam53c, Gm6034, Drosha, Tmem175, Ints5, Zik1, Ccr5, Phb2, Pkm, Gfpt2, Gemin2,
B4galnt4, Mien1, Scd1, Phf21b, Dync1li2, Fahd1, Gins1, Twf1, Epha4, Ccnd2, Gpat4, Cwc25, Eea1, Ift70b, Pitpnb, Fkbp5, Mab21l2, Hgsnat, Tardbp, Mrpl21, Camta2, Trim46, Rps17, St8sia4, Zgpat,
Sspn, Mis18a, Ndufc1, Zbtb22, Ralgapa2, Otulin, Zrsr2, Mif, Ctnnb1, Rprd1b, Mef2b, Fam131a, Csgalnact1, Exd1, Clk4, Kcnj6, Cnnm1, Hipk3, Eln, Kpnb1, Amer1, Exosc8, Chchd7, Adamtsl1, Gm29427,
Mdh1b, Cpa2, Pdlim2, Msi1, Cyren, Ccdc63, Stxbp2, Hemgn, Cep89, Rtl5, Polr2e, Hspg2, Erp44, Cbx8, Sec62, Kirrel1, Gjb4, Btf3, C1qa, Fndc1, Dgat2, Tnfrsf22, Steap3, Dlk2, Art2b,
Rad21, Plaat3, Phospho2, Fam171a2, Mettl25b, Spata31d1e, Ammecr1, Rack1, Ppp1r15b, Nr1h2, Alg1, Mapkap1, Rag1, Apip, Atmin, Capn7, Tmem200b, Imp3, Jund, Fra10ac1, Klf4, Creld2, Akr1c13, Tnfrsf18, Bmi1,
Adam2, Selenoi, Atp10a, Ssb, Arhgap19, Rcor3, Klk1b22, Pdgfc, Mier1, Angptl4, Dennd1b, Sephs2, Pcyt2, Syt11, Clcc1, Apoh, Hmgxb4, Mrtfa, Prss57, Hsf2, Dcp1b, Epn2, Gramd2a, Taf1b, Alkbh1,
Ulbp1, Afap1, Brox, H2bc22, Slc39a6, Tars3, Fbxw7, Hivep3, Ap1g2, Mrps17, Acyp1, Ano4, Snrpf, Gne, P2ry6, Abca1, Snrpe, Ccdc73, Tnfaip2, Tspan2, Bend4, Ttf2, Smc4, Ndufs8, Iqcc,
Trbj2-3, Cdca5, Ints1, Vwf, Fam228b, Samtor, Hes6, Prc1, Rbm47, Morc1, Bag2, Crebrf, Txndc5, Glis1, Trav3-1, Slc35c1, Cask, Ckb, Lamp1, Cdnf, Cd2, Vdr, Prorsd1, Snw1, Ss18,
Ccdc15, Lactb2, Marcks, Vps54, Hsph1, Tmem106b, Setd6, Itga2b, Uts2r, Catsperg1, Urod, Mier3, Jag1, Jun, Ido2, Aimp2, Fzd2, Mertk, Aldh4a1, Dbn1, Cimip3, Abtb3, Relch, Pcdhga5, Tmem106a,
Ska2, Rps15, Icmt, Il31, Rsph9, Mlh1, Nfia, Zfp248, Dusp26, Maf1, Tmem222, Abcc5, Sp7, Carinh, Cdca8, Rab3d, Iqcg, Atp6v0b, Rnls, Fbxo44, Slc12a8, Gpr171, Sfrp1, Stk38l, Rad9a,
Plxnb1, Mdp1, Il12a, Gm2a, Map4k4, Prkcq, Ccdc102a, Uxt, Med8, Ggt7, Acvrl1, Nup88, Mthfsl, Tcam1, P2ry13, Fbxw4, Prpsap2, Pecam1, Slc7a3, Magoh, Il13ra2, Ldlrad3, Tmem101, Dym, Rbak,
Il17rd, Pofut2, Ugdh, Zmat2, Mau2, Rcc1, Rtbdn, Cplane1, Ankrd13d, Srf, Marchf5, Oas1b, Dctpp1, Slc44a1, Sgip1, Meak7, Trdv1, Gnb1, Selenoh, Atg101, Oxsr1, Skap2, Pak6, Cfap58, Fam3a,
Nr1d2, Ppp1r16a, Hspa1l, Tgtp2, Fat1, Pde7a, Hectd4, Ydjc, Gramd4, Atp6v0a1, Nab2, Gatad2a, Stx16, Twnk, Anxa11, Gm16181, Trmt9b, Pip5k1a, Sema4d, Dpf3, Inppl1, Heatr1, Clcn4, Pgam5, Hrob,
Slc13a2, Snx31, Dmgdh, Srcap, Sh2b3, Ppil2, Fut4, Crtap, Tgtp1, Tal1, Mettl15, Abcg1, Map3k5, Prkar1b, Flot2, Parm1, Pdgfrb, Samd11, Pou2f1, F8, Ehd3, Il10rb, Ip6k1, Dkk4, Kpna3,
Kiss1r, Liat1, Psap, Fpgt, Morn2, Rcor2, Zfp300, Ccdc22, Ice2, Heatr4, Vdac3, Hoxa4, Mad1l1, Necab1, Phrf1, Atp5po, Pigq, Pcyt1b, Ep300, Gdf11, Ticam1, Ndufab1, Cxcr6, Mro, Zfp988,
Ralgapb, Polg2, Pnpla3, L1td1, Fgd1, Spart, Snx30, Gfod2, Asf1b, Tmem80, Pou5f1, Pnkd, Ndc80, Zfp580, Skida1, Prps1l3, Timm10b, Stom, C2cd4b, Etaa1, Egln3, Tmtc3, Tbc1d25, Arhgap18, Slc26a6,
Med31, Polr1e, Otud6b, Scgn, Bsdc1, Fli1, Zscan20, Zfp945, Szrd1, Ppp2r5d, Tial1, Gpr45, Cpsf7, Ccdc117, Sub1, Ascc2, Megf8, Homez, Thumpd3, Agtpbp1, Ppfibp1, Cat, Pgap4, Tmem229b, Nisch,
Kifc1, Mapk1, Lap3, Atp6v1b2, Oma1, Prrt4, Apbb1, Rbm15b, Pnp, Tube1, Trdmt1, Psmd8, Kcnk12, Ccdc112, Mtx2, Ptpn9, Txndc15, Slc5a5, Pex5, Dusp14, Gatad1, Kmo, Slc16a10, Spg21, 3110082J24Rik,
Rassf2, Taf6, Slc28a2, Pigb, Lias, Ppargc1a, Rpl7, Ttc39a, Ube2v1, Snx17, Coq8a, Nap1l1, Tra2a, Cnot9, Vav3, Gprin1, Osbpl6, Dnhd1, Dynlrb2, Tmem129, Ncor2, Osm, Dcbld1, Teddm2, Efnb1,
Clec4g, Akap1, Pjvk, Osbpl10, Trmt13, Slc5a8, Lamtor4, Capn10, Fam180a, Tmem11, Tsacc, Phox2a, Jmjd7, Adprm, Eif4e, Yrdc, Sugp1, 3300002I08Rik, Nifk, Pitpnm1, Gtf2ird2, Cfap97d2, Rap1gap, Nsd2, Oplah,
Rnf34, Rab20, Slc36a1, Mrps30, Aarsd1, Ppp4r2, Tarbp1, Cd9, Arhgef37, Ercc6, Plcxd2, 3110001I22Rik, Gm10447, Mrps18a, Sowahb, Tmc8, Mbd4, Rnf43, Fermt2, Rnf20, Srp14, Gpatch4, Tcof1, Rab1a, Bcat2,
Crbn, Rai14, Eif3k, Hdhd5, Bcl2l11, Pkig, Fzd7, Paqr8, Emb, BC024978, Ahcy, Zfp87, Itprip, Slc25a10, Tnfrsf9, Cplane2, Rap1gap2, Zfp64, Manf, H2-T24, Gpx8, Ube3c, Ssc4d, Tbc1d2, Neurl4,
Cmas, Agrn, Idh1, Vps37b, Cdkal1, Phf5a, Dnajb12, Vamp8, Ost4, Marchf6, Serbp1, Lsr, Fggy, Fosl2, Fnta, Tatdn2, Rapgef6, Kif1b, Ak5, Adat1, Rcbtb1, Arih1, Bcl3, Flt1, Diaph3,
Arl8a, Ttll5, Ptgs2, Ube2t, Uqcrfs1, Nme6, Txlna, Sertad4, Klhdc2, Hp1bp3, Slc25a51, Zfp280b, Man2a2, Lpgat1, Cnpy3, Cdca2, Pogk, Optn, Dnpep, Rptor, Polr3b, Taf13, Zranb3, Ccn3, Acap2,
4930523C07Rik, Dcbld2, Prps2, Mylk3, Mcm3, Tfpi, Tor1aip2, Gpatch3, Snap29, Gipc1, Gga1, Zfp324, Caskin2, Phtf1, Ube2e1, Pnkp, Strada, Armcx5, Cdkl4, Cenpc1, Sh3bgrl, Hvcn1, Syne1, Klhl17, Psmc1,
Nek1, Phldb1, Pkp4, Oxa1l, Srrt, Ebp, Cacna2d2, Klhl20, Mydgf, Yif1b, Fgf9, Nudcd3, Hspa5, Slc40a1, Abcb10, Spty2d1, Plxna2, Zdhhc24, Sars1, Naa25, Zfp27, Clcf1, Cmtm5, Noct, Rpl4,
Etfdh, Serinc1, Prune1, Dnal1, Ddo, Dpcd, Atg10, H2-Q6, Dnai1, Kdm1a, Ptafr, Tk2, Tsc22d2, Mdc1, Cdh23, Dkk3, Fars2, Oas2, Rap2c, Zng1, Gm7008, Gss, Gsx1, Dlg2, Tatdn1,
Ptpn22, Abr, Pbrm1, Aldh18a1, Utp4, Or52b4i, Bnip3, Il27ra, Acp2, Dbt, Gnb4, Tmem94, Rac3, Fbp2, Sntb1, Col8a2, Lmo1, Seh1l, Gtf3a, Cars2, Ehd1, Dgkg, Ccdc14, Lancl2, Sphkap,
Slc25a36, Gm49342, Slc25a44, Dnajc2, Pex1, Cacnb1, Faim2, Mks1, Atp8b1, Mmd, Lats2, Tnnt2, Cald1, Cstf2t, Sh3kbp1, Robo3, Rrn3, Septin5, Stx8, Amz1, Cox18, Tph2, Mrm2, Akain1, Rassf5,
Pphln1, Mindy3, Trnau1ap, Col4a5, Eif3a, Trpv4, Kdm5a, Camk2a, Pcsk7, Strip2, Slc35f5, Tigd5, Rab29, Add1, Zbtb43, Sult1a1, Zer1, Sh2d1b1, Mrps6, Ube2m, Slc35b4, Ldb3, Tyms, Foxred1, Proser1,
Sirt6, Wnt8a, Stmn1, Cracdl, Scn8a, Cbr2, Dnajc17, Tmem151a, Pcmtd2, Nfatc2, Ppp1r18, Ptpn13, Usp24, Tesk1, Igsf8, Gh, Brms1l, Nxf1, Slc25a15, Cdc14a, Rpp25l, Lacc1, Crtc1, Tsc22d1, Slc37a4,
Ppp2cb, Tmem135, Zswim2, Fam234b, H13, Pate1, Gm17349, Plod2, Zcchc8, Hsd17b8, Hmgcll1, Phf23, Dffa, Pfn4, Nagk, Isca2, Saraf, 2210418O10Rik, Rufy1, Ranbp10, Kif13b, Slc9a8, Abcd1, Plac1, Nkiras2,
Pik3r2, Mgat4a, Aldh1l2, Adora2a, Lxn, Ppp1r9a, Trav16, Zscan25, Slc22a15, Cry1, Hprt1, Alg3, Rasgrp4, Nr1h3, Gm43720, Ap2a1, Rfc4, Eif4ebp2, Zwilch, Tirap, Scn2a, Foxn2, Ighv1-76, Baz2a, Dnlz,
Gm9961, Mtch1, Etfbkmt, Nlgn2, Rpusd1, Gnpda2, Abat, Mpc2, Snx4, Gpc2, Usp54, Smarcd1, Cdk13, Tex30, G0s2, Khdc4, Slc51a, Tle5, Phf14, Plekhb1, Zcchc2, Cyfip1, Syt3, Adcy10, Card9,
Ssh1, Mcoln2, Rarg, Slc37a2, Ppil1, Flcn, Usp49, Marf1, Ddb2, Rpl21, Tsen2, Dhx9, Fbxo8, Slc25a31, Cxxc1, Snph, Vps53, Apbb3, Yju2, Tmem177, Coro2b, Dpep3, Ccnt2, Gng4, Fkbpl,
Chmp3, Smpd3, Dohh, Selenop, Inava, Champ1, Srsf7, Irak3, Ankzf1, Rbm19, Chd8, Gypc, Ssr4, Coq7, Foxa3, Slc25a40, Ctsc, Tnfrsf10b, Bpgm, Dhx36, Mapk14, Adat2, Zfp663, Api5, Exoc4,
Ppm1j, Chtf8, Clu, Mbip, Clp1, Ufc1, Padi3, Bcl11a, Ncoa4, Carmil1, Kif9, Vps35l, Pja1, BB014433, Fads1, Lrrc8d, Odad3, Actg2, Polr1h, Bmp2k, Rrp9, Rbm41, Cyb561, Sympk, Gtf3c4,
Lypla1, Prxl2b, Mboat2, Trav9-2, Klhl18, Zfp605, Psmg3, Tm2d2, Zbtb10, Mafk, Rbms3, Osbpl11, Elovl5, Trim71, Polr3a, Nol8, Rps6ka4, Nr2f6, Fus, Exosc1, Polr2a, Mitf, Cox15, Wnt9a, Ergic2,
Trim56, Prune2, Psmd6, Aak1, Borcs6, Mrps23, Lrrc49, Tmem169, Zfp788, Shd, Ctso, Cdh3, Aida, Spata6, Sf3a1, Riok1, Dmac2, Unc45a, Rxra, Gosr2, Mfsd2a, Spag7, Nherf2, Gm14403, Ptch2,
Pwp1, Rnf182, Adgrd1, Pigw, Plpp3, Cnot10, Tgfb3, Spic, L3mbtl1, Chrdl2, Ift70a1, Serf2, Frmd8, Myo1e, Tmed1, P2rx2, Tomm20, Top3b, Plekhm1, Zkscan4, Fam89b, Eps8, Zfp422, Ms4a6b, Cd72,
Psme3, Tgfbr1, Dhrs4, Setd5, Ppil6, Rplp0, Stau1, Slc25a45, Zfp827, Mettl27, Tmem38b, Oosp1, Mylpf, Mnd1, Zyx, Fiz1, Btbd8, Syt7, Pheta1, A930003A15Rik, Antxr2, Clns1a, Rasa4, Nt5c3b, Ddr2,
Tmem74b, Kif5b, Epas1, Pcdhb12, Spindoc, Cbr4, Gtf2h5, Zfp639, Prkcb, Slc12a5, Ano6, Med20, Msto1, H2az1, Rbfox3, Pex10, Celf1, Slc33a2, Tspan13, Rusf1, Hmgxb3, Plbd2, Urb2, Gprc5b, Nat9,
Zfp507, Irx6, Rbpj, Iars2, Paics, Mocs1, Dars2, Pnpo, Dbil5, Chmp2b, Eri2, Sec23ip, Stk32c, Cd48, Bfar, Nsun7, Garem1, Exo5, Rps23rg1, Hsd17b7, Dmwd, Smyd3, Inpp5d, Gm19684, Slc15a3,
Top1mt, Arl2, Sirt3, Cpa3, Lage3, Son, Fntb, Grk5, Trim12a, Slc12a9, Ttc1, Ncf2, Trav8-1, Mdfi, Cdk6, Creb5, Large2, Morc3, Zfp668, Hmgn2, Fimp1, Pias3, Shcbp1l, Tbx18, Hpdl,
Rpl19, Gm20422, Zbtb12, Pigu, Herpud1, Arhgap20, Prkca, Tmem119, Fam221a, Cadps2, Thoc1, Zc3h13, Ylpm1, Supt4a, Ttll1, Akap9, Gcnt2, Ptpn20, Aox3, Lrfn5, Gadd45gip1, Asah1, Elavl2, Tmem50b, Arhgap23,
Sacm1l, Agfg1, H2-DMb2, Lrrc47, Rpap3, Pcx, Psip1, Gapt, Gns, Wdr36, Galnt11, Cyp2j6, Sack1a, Rmdn1, Cpne9, Ints7, Zp3, Yipf3, Kctd17, Hmgn3, Sucla2, Rnf32, Herc2, Gtpbp2, Mafg,
Rpf2, Oscar, Pcnx3, Rad17, 2310033P09Rik, Mov10, Gtsf1, Nbn, Slc5a9, Abcb4, Atp13a2, Il4i1, Flot1, Ifitm3, Rnf166, Fzd6, Cacybp, Slc25a14, Ctc1, Prkg2, Dbf4, Cryz, Cstf2, Srbd1, Dcaf10,
BC049762, Atp6v1c1, Nol7, H2bc14, Rps29, Tceal9, Caps2, Klc1, Samhd1, Zfp105, Dnmt3b, Mrpl36, Camk2n1, Scg2, Mrpl48, Spry1, Cldn7, Naa12, G2e3, Yipf2, Ambra1, Surf1, Taf3, Supt7l, Nap1l5,
Hltf, Gpn3, Pole3, Ndfip1, Rps6ka2, Tubb2b, Zfp719, Mamdc4, Fbxo34, Plekha4, Cdc42se1, Aff1, Ro60, Vac14, Tst, Wbp1l, Zfp446, Dcdc2b, Srgn, Nol9, Map7d1, Tab3, Gypa, Aifm1, Alox5ap,
Vit, Zbtb41, Cops5, Tor1b, Aaas, Utf1, Esd, Gid8, Myl7, Gpr132, Irs1, Plxnb2, Ldlr, Brsk2, S100a6, Cutc, Ankrd35, Trim35, Aasdh, Tdo2, Inafm1, Fgfr2, Ift38, Tent2, Tpp2,
Bri3, Mpg, Tcte2, Pigt, Urgcp, Lin7b, Whamm, Tcf25, Dr1, Tpr, Mapk7, Mtcp1, Rspo2, Ppwd1, Trav1, Gpkow, Zmym1, Zscan21, Aldh3a2, Cfap210, Eml3, Eif4enif1, Arhgef16, Phldb3, Lix1,
Cfap74, Cfap69, Cct3, Msi2, Rbbp4, Cnot6l, B4galt1, Sumo1, Psma4, Zfp612, Chrna4, Sult5a1, Cyb5r1, Gabarap, Pbx2, Pdf, Ankrd1, Rpl14, Fgl2, Mbnl3, Vamp4, Tspan31, Sh2d6, Myo19, Psd2,
Tcaim, Rep15, Mul1, Rbm17, Cenpq, Naa50, Zbtb4, Rpia, Slc35e1, Akr1b8, Gpt2, Exosc9, Aph1a, Arhgap1, Fam8a1, Ush2a, Umad1, Stag2, Rps2, Sox4, Uqcr11, Catspere2, Cd28, Zfp280c, Nucb1,
Sirt7, Gm21985, Adra1d, Stard3nl, Phpt1, Plekhg3, Elk3, Abca8b, Zfp516, Mapk6, Itga8, Dnah6, Mnat1, Lrrc40, Slc35b2, Cryl1, Pex3, Nacc1, Diras2, Pole, Septin6

Transcription factor: Chd4 (chromodomain helicase DNA binding protein 4)
